# mesonephric epithelium development

Organism: Homo sapiens
Source: miEAA, miRPathDB GO Biological process mature

microRNAs (32):
hsa-miR-93-5p hsa-miR-146a-5p hsa-miR-21-5p hsa-miR-153-3p hsa-miR-125a-5p hsa-miR-133b hsa-miR-212-3p hsa-miR-185-5p hsa-miR-205-5p hsa-miR-196b-5p hsa-miR-199a-5p hsa-miR-574-3p hsa-miR-200c-3p hsa-miR-378a-3p hsa-miR-324-3p hsa-miR-744-5p hsa-miR-148a-3p hsa-miR-494-3p hsa-miR-451a hsa-miR-145-5p hsa-miR-132-3p hsa-miR-503-5p hsa-miR-200b-3p hsa-miR-424-5p hsa-miR-27a-3p
hsa-miR-206 hsa-miR-203a-3p hsa-miR-200a-3p hsa-miR-429 hsa-miR-135a-5p hsa-miR-34a-3p hsa-miR-29b-3p
